Organism: Schizosaccharomyces pombe
Source: Gene Ontology annotations
Aspect: biological process
Evidence codes: IBA biological aspect of ancestor; IEA electronic annotation

Genes annotated directly (4):
- prp24 (RNA-binding protein Prp24): involved in, IBA
- SPOM_SPAC222.18 (Srp1 family splicing factor): involved in, IBA
- SPOM_SPAC29A4.06C (splicing protein): involved in, IEA
- tcg1 (single-stranded telomeric-binding protein Tgc1): involved in, IBA

GO term: regulation of alternative mRNA splicing, via spliceosome
Any process that modulates the frequency, rate or extent of alternative splicing of nuclear mRNAs.
Identifier: GO:0000381
Synonyms: regulation of alternative nuclear mRNA splicing, via spliceosome
Parent terms: is a regulation of mRNA splicing, via spliceosome
Regulates: regulates alternative mRNA splicing, via spliceosome
